microRNA set: DHX35
Species: Homo sapiens
Database: miEAA, NPInter mature

microRNAs (3):
- hsa-miR-16-1-3p
- hsa-miR-296-3p
- hsa-miR-9-5p
